Organism: Schizosaccharomyces pombe
Source: PomBase single-locus phenotype annotations (part 1 of 2)

Genes whose perturbation gives this phenotype (220):
- mis12: mis12-E72A (amino_acid_mutation, Not assayed or wild type, Co-immunoprecipitation experiment) PMID:29180432; mis12-R66A (amino_acid_mutation, Not assayed or wild type, Co-immunoprecipitation experiment) PMID:29180432; mis12-D69A (amino_acid_mutation, Not assayed or wild type, Co-immunoprecipitation experiment) PMID:29180432
- skb1: skb1deltaN72 (partial_amino_acid_deletion, Not assayed or wild type, reporter gene assay) PMID:8943016
- rec8: rec8-15A (amino_acid_mutation, Not assayed or wild type, Other) PMID:38448160
- arp1: arp1delta (deletion, Co-immunoprecipitation experiment) PMID:25736293
- ryh1: ryh1-I44E (amino_acid_mutation, Not assayed or wild type, Co-immunoprecipitation experiment) PMID:21035342
- nbs1 (Mre11 complex BRCT domain subunit Nbs1): nbs1-F524E (amino_acid_mutation, Not assayed or wild type, gel electrophoresis) PMID:22705791; nbs1-K522E,K526E (amino_acid_mutation, Not assayed or wild type, gel electrophoresis) PMID:22705791
- scp1: scp1-M1 (amino_acid_mutation, Not assayed or wild type, Western blot assay) PMID:25771684; scp1-M3 (amino_acid_mutation, Not assayed or wild type, Western blot assay) PMID:25771684; scp1-M2 (amino_acid_mutation, Not assayed or wild type, Western blot assay) PMID:25771684
- lkh1: lkh1-deltaLA (partial_amino_acid_deletion, Not assayed or wild type, Co-immunoprecipitation experiment) PMID:20200159
- mrc1: mrc1delta (deletion, Western blot assay) PMID:19422421; mrc1delta (deletion, Other) PMID:39094566; mrc1-1-375,536-1019 (partial_amino_acid_deletion, Not assayed or wild type, Western blot assay) PMID:19422421; 8 more
- mks1: mks1(301-580) (partial_amino_acid_deletion, Not assayed or wild type, Co-immunoprecipitation experiment) PMID:38269097; mks1(1-380) (partial_amino_acid_deletion, Not assayed or wild type, Co-immunoprecipitation experiment) PMID:38269097
- myh1: myh1-N230 (partial_amino_acid_deletion, Not assayed or wild type, Western blot assay) PMID:15533944; myh1-C245 (partial_amino_acid_deletion, Not assayed or wild type, Co-immunoprecipitation experiment) PMID:24559510; myh1-I261A (amino_acid_mutation, Not assayed or wild type, Co-immunoprecipitation experiment) PMID:24559510
- dni2: dni2-deltaCT (partial_amino_acid_deletion, Not assayed or wild type, Co-immunoprecipitation experiment) PMID:29134248; dni2-C74SC85S (amino_acid_mutation, Not assayed or wild type, Co-immunoprecipitation experiment) PMID:29134248; dni2-TMD4sL (amino_acid_mutation, Not assayed or wild type, reporter gene assay) PMID:29134248
- fhl1: fhl1delta1-150 (partial_amino_acid_deletion, Not assayed or wild type, Co-immunoprecipitation experiment) PMID:38051102
- nrl1: nrl1(N-term)1-159 (partial_amino_acid_deletion, Not assayed or wild type, reporter gene assay) PMID:34209806; nrl1(C-term)493-972 (partial_amino_acid_deletion, Not assayed or wild type, reporter gene assay) PMID:34209806; nrl1(NRDE-2) (partial_amino_acid_deletion, Not assayed or wild type, reporter gene assay) PMID:34209806
- tel1: tel1-4 (partial_amino_acid_deletion, Not assayed or wild type, Co-immunoprecipitation experiment) PMID:34686329
- mei2: mei2-FA-SATA (amino_acid_mutation, Not assayed or wild type, Western blot assay) PMID:11818066; mei2-S438A (amino_acid_mutation, Not assayed or wild type, reporter gene assay) PMID:11818066
- rap1: rap1-L478A (amino_acid_mutation, Not assayed or wild type, Other) PMID:29160296; rap1-S496A (amino_acid_mutation, Not assayed or wild type, reporter gene assay) PMID:31131414; rap1-5D (amino_acid_mutation, Not assayed or wild type, Co-immunoprecipitation experiment) PMID:22959349; 15 more
- ddb1: ddb1delta (deletion, western blot used in manual assertion) PMID:16252005
- sre1: sre1-A295D (amino_acid_mutation, Not assayed or wild type, Co-immunoprecipitation experiment) PMID:29083304; sre1-A294D (amino_acid_mutation, Not assayed or wild type, Co-immunoprecipitation experiment) PMID:29083304; sre1-L296D (amino_acid_mutation, Not assayed or wild type, Co-immunoprecipitation experiment) PMID:29083304
- pabp: pabpdeltaC (partial_amino_acid_deletion, Not assayed or wild type, Western blot assay) PMID:29932902
- swi2: swi2-V275A (amino_acid_mutation, Not assayed or wild type, Other) PMID:36951094; swi2-P277A (amino_acid_mutation, Not assayed or wild type, Other) PMID:36951094; swi2-I276A (amino_acid_mutation, Not assayed or wild type, Other) PMID:36951094; 2 more
- pek1: pek1-DD (amino_acid_mutation, Not assayed or wild type, Co-immunoprecipitation experiment) PMID:10365961
- epe1: epe1-H297A (amino_acid_mutation, Not assayed or wild type, Co-immunoprecipitation experiment) PMID:31206516; epe1-deltaFVI (partial_amino_acid_deletion, Not assayed or wild type, Co-immunoprecipitation experiment) PMID:39945308
- dcp2: dcp2-F44A (amino_acid_mutation, Not assayed or wild type, gel electrophoresis) PMID:16341225; dcp2-R18A (amino_acid_mutation, Not assayed or wild type, gel electrophoresis) PMID:16341225
- rmn1: rmn1delta (deletion, Co-immunoprecipitation experiment) PMID:24713849
- bub1: bub1-SATATA (amino_acid_mutation, Not assayed or wild type, Co-immunoprecipitation experiment) PMID:27618268; bub1delta (deletion, Co-immunoprecipitation experiment) PMID:28366743
- tti2: tti2+ (wild_type, Knockdown, Co-immunoprecipitation experiment) PMID:34686329
- rgf1: rgf1deltaPH (partial_amino_acid_deletion, Knockdown, Co-immunoprecipitation experiment) PMID:39509469
- rif1: rif1-PP1 (amino_acid_mutation, Not assayed or wild type, Western blot assay) PMID:24656819
- cnp20: cnp20-14A (amino_acid_mutation, Not assayed or wild type, Co-immunoprecipitation experiment) PMID:34810257; cnp20-D55 (partial_amino_acid_deletion, Not assayed or wild type, Epitope-tagged protein immunolocalization experiment data) PMID:34810257; cnp20-9 (amino_acid_mutation, Not assayed or wild type, Epitope-tagged protein immunolocalization experiment data) PMID:34810257; 1 more
- tpz1 (telomere-protecting protein): tpz1-I77R (amino_acid_mutation, Not assayed or wild type, Western blot assay) PMID:27253066; tpz1-R81E (amino_acid_mutation, Not assayed or wild type, Western blot assay) PMID:27253066; tpz1-I501R (amino_acid_mutation, Not assayed or wild type, Other) PMID:29160296; 3 more
- bzz1: bzz1-deltaSH3deltaSH3 (partial_amino_acid_deletion, Not assayed or wild type, microscopy) PMID:21885283
- cwf10: cwf10-1 (amino_acid_mutation, Not assayed or wild type, Co-immunoprecipitation experiment) PMID:32415063
- tea4: tea4-1-521 (partial_amino_acid_deletion, Not assayed or wild type, reporter gene assay) PMID:15809031; tea4-RVxF* (amino_acid_mutation, Not assayed or wild type, Co-immunoprecipitation experiment) PMID:21703453; tea4-N (partial_amino_acid_deletion, Not assayed or wild type, reporter gene assay) PMID:15809031
- ers1: ers1-C62 (amino_acid_mutation, Not assayed or wild type, Other) PMID:22474355
- eso1: eso1-pim (amino_acid_mutation, Not assayed or wild type, microscopy) PMID:28343969
- pot1: pot1-W519R (amino_acid_mutation, Not assayed or wild type, Co-immunoprecipitation experiment) PMID:26365187
- hht2: hht2-H113D (amino_acid_mutation, Knockdown, Other) PMID:31584934; hht2-K122E (amino_acid_mutation, Not assayed or wild type, Co-immunoprecipitation experiment) PMID:39878217; hht2-K122R (amino_acid_mutation, Not assayed or wild type, Co-immunoprecipitation experiment) PMID:39878217
- gef2: gef2delta (deletion, Co-immunoprecipitation experiment) PMID:23349808
- mcm2: cdc19-M7 (amino_acid_mutation, Knockdown, Co-immunoprecipitation experiment) PMID:9658174; mcm2-G221V (amino_acid_mutation, Not assayed or wild type, Other) PMID:39094566; cdc19-M6 (amino_acid_mutation, Knockdown, Co-immunoprecipitation experiment) PMID:9658174; 1 more
- cdc15: cdc15-PXXP (amino_acid_mutation, Not assayed or wild type, Co-immunoprecipitation experiment) PMID:32101481
- bag101: bag101+ (wild_type, Overexpression, cell growth assay) PMID:27966061
- atg38: atg38(213-424) (partial_amino_acid_deletion, Not assayed or wild type, reporter gene assay) PMID:31941401; atg38-F157A (amino_acid_mutation, Not assayed or wild type, Other) PMID:34499173; atg38-F178A,V181A (amino_acid_mutation, Not assayed or wild type, Co-immunoprecipitation experiment) PMID:31941401; 2 more
- dcr1: dcr1delta (deletion, Co-immunoprecipitation experiment) PMID:22895252
- ank1: ank1(1-155) (partial_amino_acid_deletion, Not assayed or wild type, Co-immunoprecipitation experiment) PMID:37531259
- prp11: prp11-AALD (amino_acid_mutation, Not assayed or wild type, Western blot assay) PMID:22064476; prp11-D303A (amino_acid_mutation, Not assayed or wild type, Western blot assay) PMID:22064476; prp11-DPAA (amino_acid_mutation, Not assayed or wild type, Western blot assay) PMID:22064476; 1 more
- snu4: prp13-1 (nucleotide_mutation, Not assayed or wild type, gel electrophoresis) PMID:20018856
- snx3 (sorting nexin Snx3): snx3delta (deletion, Co-immunoprecipitation experiment) PMID:33788833
- ndc80: ndc80delta371-476 (partial_amino_acid_deletion, Not assayed or wild type, microscopy) PMID:21256022; ndc80-NH12 (amino_acid_mutation, Not assayed or wild type, Western blot assay) PMID:23427262
- prf1: prf1-R227A (amino_acid_mutation, Not assayed or wild type, Other) PMID:32366382
- pli1: pli1delta (deletion, Co-immunoprecipitation experiment) PMID:28552615
- clp1: clp1delta (deletion, Co-immunoprecipitation experiment) PMID:20603077
- any1 (arrestin-related substrate adaptor Any1): any1-K263R (amino_acid_mutation, Not assayed or wild type, Western blot assay) PMID:24876389
- sgf73: sgf73delta (deletion, Western blot assay) PMID:26443059
- cdc20: cdc20-ct1 (amino_acid_mutation, Not assayed or wild type, Western blot assay) PMID:22718908; cdc20-AID (fusion_or_chimera, Knockdown, Western blot assay) PMID:22718908; cdc20-P7 (unknown, Co-immunoprecipitation experiment) PMID:21725325
- reb1: reb1-W460R,L485P (amino_acid_mutation, Not assayed or wild type, Other) PMID:27035982
- win1: win1deltaCMiN (partial_amino_acid_deletion, Not assayed or wild type, Co-immunoprecipitation experiment) PMID:23389634
- nup120: nup120delta479-488 (partial_amino_acid_deletion, Not assayed or wild type, Other) PMID:22955883
- smc5: smc5-Y612A (amino_acid_mutation, Not assayed or wild type, Co-immunoprecipitation experiment) PMID:28134253
- scs2: scs2-3KA (amino_acid_mutation, Not assayed or wild type, Co-immunoprecipitation experiment) PMID:39110593
- ccq1: ccq1-F157A,K174E (amino_acid_mutation, Not assayed or wild type, gel electrophoresis) PMID:27253066; ccq1(131-441) (partial_amino_acid_deletion, Not assayed or wild type, reporter gene assay) PMID:29216371; ccq1-K174E (amino_acid_mutation, Not assayed or wild type, Co-immunoprecipitation experiment) PMID:26365187; 7 more
- sor1: sor1-D303A-Pk (amino_acid_mutation, Not assayed or wild type, Chromatin immunoprecipitation experiment) PMID:38830897
- mid1: mid1-delta400-450 (partial_amino_acid_deletion, Not assayed or wild type, Co-immunoprecipitation experiment) PMID:19427212; mid1-3A (amino_acid_mutation, Not assayed or wild type, microscopy) PMID:25959226; mid1-T517A (amino_acid_mutation, Not assayed or wild type, Co-immunoprecipitation experiment) PMID:21376600
- tip1: tip1delta299 (partial_amino_acid_deletion, Not assayed or wild type, Co-immunoprecipitation experiment) PMID:15177031
- gtb1: gtb1-Q10A (amino_acid_mutation, Not assayed or wild type, Other) PMID:18418055; gtb1-K5A (amino_acid_mutation, Not assayed or wild type, Other) PMID:18418055
- cdc27: cdc27-P3 (amino_acid_mutation, Not assayed or wild type, reporter gene assay) PMID:15579205; cdc27(1-149) (partial_amino_acid_deletion, Overexpression, gel electrophoresis) PMID:10698951; cdc27(1-149) (partial_amino_acid_deletion, Not assayed or wild type, reporter gene assay) PMID:15579205; 2 more
- spp1: spp1-14 (unknown, Not assayed or wild type, Western blot assay) PMID:11160827; spp1-4 (unknown, Not assayed or wild type, Western blot assay) PMID:11160827; spp1-21 (unknown, Not assayed or wild type, Western blot assay) PMID:11160827
- cdc25: cdc25-3A (amino_acid_mutation, Not assayed or wild type, Western blot assay) PMID:10523629; cdc25-3A (amino_acid_mutation, Not assayed or wild type, Western blot assay) PMID:9774107
- rad4: rad4-1-190 (partial_amino_acid_deletion, Not assayed or wild type, reporter gene assay) PMID:15155581
- ssm4: ssm4delta (deletion, Co-immunoprecipitation experiment) PMID:25736293
- mes1: mes1-Dm (unknown, Not assayed or wild type, Western blot assay) PMID:21389117; mes1-Km (unknown, Not assayed or wild type, Western blot assay) PMID:18331722; mes1-Km (unknown, Not assayed or wild type, Western blot assay) PMID:21389117
- mtl1: mtl1+ (wild_type, Knockdown, Co-immunoprecipitation experiment) PMID:24713849
- SPOM_SPAC9G1.08C: phi1delta (deletion, Co-immunoprecipitation experiment) PMID:40193710
- mip1: mip1-R358A (amino_acid_mutation, Not assayed or wild type, Co-immunoprecipitation experiment) PMID:34499159; mip1-R504A (amino_acid_mutation, Not assayed or wild type, Co-immunoprecipitation experiment) PMID:34499159; mip1-R504A (amino_acid_mutation, Not assayed or wild type, Other) PMID:34499159; 1 more
- rrp2: rrp2-SIM3*+5* (amino_acid_mutation, Not assayed or wild type, Co-immunoprecipitation experiment) PMID:28552615
- hfl1 (transporter Hfl1): hfl1-F388A (amino_acid_mutation, Not assayed or wild type, Other) PMID:30451685; hfl1-D391A (amino_acid_mutation, Not assayed or wild type, Other) PMID:30451685; hfl1-Y398A (amino_acid_mutation, Overexpression, Other) PMID:30451685; 5 more
- dis2: dis2delta (deletion, Co-immunoprecipitation experiment) PMID:27618268
- SPOM_SPAC18G6.13: eas1delta (deletion, Co-immunoprecipitation experiment) PMID:42420319
- rad26: rad26-F18A (amino_acid_mutation, Not assayed or wild type, Co-immunoprecipitation experiment) PMID:41729970; rad26-DEE24A (amino_acid_mutation, Knockdown, Co-immunoprecipitation experiment) PMID:41729970; rad26-delta10 (partial_amino_acid_deletion, Not assayed or wild type, Co-immunoprecipitation experiment) PMID:41729970; 4 more
- nod1: nod1delta (deletion, Co-immunoprecipitation experiment) PMID:23349808
- rbd2: rbd2-G246R (amino_acid_mutation, Not assayed or wild type, Co-immunoprecipitation experiment) PMID:27655872
- swi1: swi1-E662K (amino_acid_mutation, Not assayed or wild type, Western blot assay) PMID:20924116; swi1-(250-550) (partial_amino_acid_deletion, Not assayed or wild type, Western blot assay) PMID:22952839; swi1-DDT-h3 (amino_acid_mutation, Not assayed or wild type, Western blot assay) PMID:22952839
- pcf2: pcf2-R504A (amino_acid_mutation, Not assayed or wild type, Other) PMID:18334479; pcf2-P507A (amino_acid_mutation, Not assayed or wild type, Other) PMID:18334479; pcf2-K503A (amino_acid_mutation, Not assayed or wild type, Other) PMID:18334479; 1 more
- srk1: srk1delta (deletion, Co-immunoprecipitation experiment) PMID:15629716; srk1-T463D (amino_acid_mutation, Not assayed or wild type, Western blot assay) PMID:18272791
- hip1: hip1-R486A (amino_acid_mutation, Not assayed or wild type, Other) PMID:18334479; hip1-K485A (amino_acid_mutation, Not assayed or wild type, Other) PMID:18334479; hip1-P489A (amino_acid_mutation, Not assayed or wild type, Other) PMID:18334479; 1 more
- cdc1 (DNA-directed DNA polymerase delta subunit Cdc1): cdc1-E4 (amino_acid_insertion, Not assayed or wild type, reporter gene assay) PMID:19686603; cdc1-J22 (amino_acid_insertion, Not assayed or wild type, reporter gene assay) PMID:19686603; cdc1-A1 (amino_acid_mutation, Not assayed or wild type, reporter gene assay) PMID:19686603; 22 more
- pxd1: pxd1-PIP5A (amino_acid_mutation, Not assayed or wild type, Western blot assay) PMID:32692737; pxd1-A155D,E172A (amino_acid_mutation, Not assayed or wild type, Co-immunoprecipitation experiment) PMID:25203555; pxd1-PIP4A (amino_acid_mutation, Not assayed or wild type, Western blot assay) PMID:32692737; 1 more
- ter1: ter1delta (deletion, Co-immunoprecipitation experiment) PMID:18157152
- nse4: nse4-L62C,T65R (amino_acid_mutation, Not assayed or wild type, Other) PMID:32546830; nse4-S219D (amino_acid_mutation, Not assayed or wild type, reporter gene assay) PMID:17005570; nse4-F216N (amino_acid_mutation, Not assayed or wild type, reporter gene assay) PMID:17005570; 1 more
- fsv1: stx8-E134A (amino_acid_mutation, Not assayed or wild type, reporter gene assay) PMID:33788833; stx8delta122-151 (partial_amino_acid_deletion, Not assayed or wild type, Co-immunoprecipitation experiment) PMID:33788833; stx8-122-131A (amino_acid_mutation, Not assayed or wild type, Co-immunoprecipitation experiment) PMID:33788833; 1 more
- srp7: srp7-A154U (nucleotide_mutation, Not assayed or wild type, Co-immunoprecipitation experiment) PMID:8382769; srp7-STL1-3 (nucleotide_mutation, Not assayed or wild type, Co-immunoprecipitation experiment) PMID:8382769; srp7-G155A (nucleotide_mutation, Not assayed or wild type, Co-immunoprecipitation experiment) PMID:8382769; 5 more
- ccp1: ccp1-4A (amino_acid_mutation, Not assayed or wild type, cell growth assay) PMID:27666591; ccp1-4A (amino_acid_mutation, Not assayed or wild type, reporter gene assay) PMID:34810257
- cut12: cut12-T75D (amino_acid_mutation, Not assayed or wild type, Co-immunoprecipitation experiment) PMID:23333317; cut12-V85A (amino_acid_mutation, Not assayed or wild type, Co-immunoprecipitation experiment) PMID:23333317; cut12-V85A (amino_acid_mutation, Not assayed or wild type, reporter gene assay) PMID:23333317; 11 more
- atg43: atg43-deltaC60 (partial_amino_acid_deletion, Not assayed or wild type, Western blot assay) PMID:33138913; atg43-deltaN165-184 (partial_amino_acid_deletion, Not assayed or wild type, Western blot assay) PMID:33138913
- stc1: stc1-C (partial_amino_acid_deletion, Not assayed or wild type, Co-immunoprecipitation experiment) PMID:23613586; stc1-deltaZF1+2 (partial_amino_acid_deletion, Not assayed or wild type, Co-immunoprecipitation experiment) PMID:23613586
- lap2: lap2delta (deletion, Co-immunoprecipitation experiment) PMID:26365378
- spc7: spc7-12TA (amino_acid_mutation, Not assayed or wild type, Co-immunoprecipitation experiment) PMID:27618268
- spp2: spp2-9 (unknown, Not assayed or wild type, Western blot assay) PMID:11027257; spp2-8 (unknown, Not assayed or wild type, Western blot assay) PMID:11027257
- imp2 (F-BAR domain protein Imp2): imp2-dimer-4A (amino_acid_mutation, Not assayed or wild type, Other) PMID:26776521
- rad9: rad9delta (deletion, Western blot assay) PMID:9524127
- pck2: pck2-1-121 (partial_amino_acid_deletion, Not assayed or wild type, reporter gene assay) PMID:10504305; pck2-69-238 (partial_amino_acid_deletion, Not assayed or wild type, reporter gene assay) PMID:10504305
- hsk1: hsk1-1312 (amino_acid_mutation, Not assayed or wild type, Western blot assay) PMID:11027263; hsk1-1312 (amino_acid_mutation, Not assayed or wild type, Western blot assay) PMID:15643072; hsk1-89 (amino_acid_mutation, Not assayed or wild type, Western blot assay) PMID:22024164
- brc1: brc1-H278G,Y279F,P280G (amino_acid_mutation, Overexpression, Co-immunoprecipitation experiment) PMID:30348841
- smc6: smc6-6mut (amino_acid_mutation, Not assayed or wild type, Co-immunoprecipitation experiment) PMID:28134253
- poz1: poz1-E136R (amino_acid_mutation, Not assayed or wild type, Other) PMID:29160296; poz1-K139E (amino_acid_mutation, Not assayed or wild type, Co-immunoprecipitation experiment) PMID:29149597; poz1-R218E (amino_acid_mutation, Not assayed or wild type, Other) PMID:29160296; 9 more
- nse1: nse1-110-180 (partial_amino_acid_deletion, Not assayed or wild type, western blot used in manual assertion) PMID:21364888
- rps23: rps23-R11D (amino_acid_mutation, Not assayed or wild type, Co-immunoprecipitation experiment) PMID:29083304; rps23-A5D (amino_acid_mutation, Not assayed or wild type, Co-immunoprecipitation experiment) PMID:29083304; rps23delta (deletion, Co-immunoprecipitation experiment) PMID:29083304; 3 more
- asf1: cia1-E39A (amino_acid_mutation, Not assayed or wild type, Other) PMID:18334479; cia1-D37A (amino_acid_mutation, Not assayed or wild type, Other) PMID:18334479; cia1-D58A (amino_acid_mutation, Not assayed or wild type, Other) PMID:18334479; 1 more
- erf1: erf1-F288A (amino_acid_mutation, Not assayed or wild type, Other) PMID:19417105; erf1-I291A (amino_acid_mutation, Not assayed or wild type, Other) PMID:19417105; erf1-F405A (amino_acid_mutation, Not assayed or wild type, Other) PMID:19417105; 2 more
- tel2: tel2-C307Y (amino_acid_mutation, Not assayed or wild type, Western blot assay) PMID:31332096
- est1: ccq1-13xMyc-est1 (fusion_or_chimera, Not assayed or wild type, Western blot assay) PMID:29216371; est1-K252E (amino_acid_mutation, Not assayed or wild type, gel electrophoresis) PMID:27253066
- rad17: rad17-K118E (amino_acid_mutation, Not assayed or wild type, microscopy) PMID:11313455
- par1: par1-F314Q (amino_acid_mutation, Not assayed or wild type, Other) PMID:32361273; par1-G367V (amino_acid_mutation, Not assayed or wild type, Western blot assay) PMID:25487150; par1-K379A,V381A,F383A (amino_acid_mutation, Not assayed or wild type, Western blot assay) PMID:25487150

Phenotype: decreased protein-protein interaction
A molecular function phenotype in which the binding of one protein to another occurs to a lower extent than normal. The relevant proteins may include the one encoded by the mutated gene, or may both be encoded by different genes.
Identifier: FYPO:0001645
Synonyms: decreased protein binding; reduced protein-protein interaction
Parent terms: is a abnormal protein-protein interaction
Child terms with annotated genes: decreased actin filament binding (4); decreased protein-protein interaction during cellular response to salt stress (2); decreased protein-protein interaction during cellular response to hydrogen peroxide (2); decreased U1 snRNP binding (1); decreased U2 snRNP binding (1); decreased nucleosome binding (4); decreased proteasome core complex binding (1); decreased protein-protein interaction during cellular response to methyl methanesulfonate (1); decreased protein-protein interaction during cellular response to hydroxyurea (1); decreased protein-protein interaction during mitotic S phase (1); decreased extent and duration of protein-protein interaction (1); decreased mitotic checkpoint complex binding (1); decreased K48-linked polyubiquitin binding (2)
